# extracellular vesicle biogenesis

Organism: Mus musculus
Source: Gene Ontology annotations
Aspect: biological process
Evidence codes: IEA electronic annotation; IMP mutant phenotype; ISO sequence orthology; ISS sequence or structural similarity

The assembly and secretion a set of components to form an extracellular vesicule, a membrane-bounded vesicle that is released into the extracellular region. Extracellular vesicles include exosomes, microvesicles and apoptotic bodies, based on the mechanism by which they are released from cells and differentiated based on their size and content.

Genes annotated directly (2):
- Arrdc1 (arrestin domain containing 1): involved in, ISS; IEA; ISO
- Arrdc4 (arrestin domain containing 4): involved in, IMP PMID:27462458

Further genes annotated to more specific terms (8):
- Tsg101 (tumor susceptibility gene 101)
- Pdcd6ip (programmed cell death 6 interacting protein)
- Steap3 (STEAP family member 3)
- Atp13a2 (ATPase type 13A2)
- Rab27a (RAB27A, member RAS oncogene family)
- Cops5 (COP9 signalosome subunit 5)
- Cd34 (CD34 antigen)
- Rab11a (RAB11A, member RAS oncogene family)

Identifier: GO:0140112
Synonyms: extracellular vesicle assembly
Parent terms: is a cellular component biogenesis
Child terms with annotated genes: extracellular exosome biogenesis (8)
